# BL5230 (TAF2)

Organism: Homo sapiens
Source: Harmonizome dataset NURSA Protein Complexes
Set type: protein complex
Association: protein-protein complex associations by identification of protein in complex recovered using IP-MS
Measurement: protein complex by immuno-precipitation followed by mass spectrometry

Genes (43):
- NWD2 (NACHT and WD repeat domain containing 2)
- CRYBG1 (crystallin beta-gamma domain containing 1)
- HSP90AB1 (heat shock protein 90 alpha family class B member 1)
- HNRNPK (heterogeneous nuclear ribonucleoprotein K)
- CEP170 (centrosomal protein 170)
- MYH9 (myosin heavy chain 9)
- TAF10 (TATA-box binding protein associated factor 10)
- SMARCC2 (SWI/SNF related BAF chromatin remodeling complex subunit C2)
- LMNA (lamin A/C)
- TAF4 (TATA-box binding protein associated factor 4)
- CIC (capicua transcriptional repressor)
- SYCP2 (synaptonemal complex protein 2)
- TRIM3 (tripartite motif containing 3)
- FLNA (filamin A)
- HSPA8 (heat shock protein family A (Hsp70) member 8)
- HSPA6 (heat shock protein family A (Hsp70) member 6)
- AGAP1 (ArfGAP with GTPase domain, ankyrin repeat and PH domain 1)
- ACTG1 (actin gamma 1)
- ASB7 (ankyrin repeat and SOCS box containing 7)
- ALDH18A1 (aldehyde dehydrogenase 18 family member A1)
- EPB41L3 (erythrocyte membrane protein band 4.1 like 3)
- ZFPM2 (zinc finger protein, FOG family member 2)
- INPPL1 (inositol polyphosphate phosphatase like 1)
- MYH11 (myosin heavy chain 11)
- BCL9 (BCL9 transcription coactivator)
- GAPVD1 (GTPase activating protein and VPS9 domains 1)
- TAF5 (TATA-box binding protein associated factor 5)
- SMARCA5 (SNF2 related chromatin remodeling ATPase 5)
- SLC14A1 (solute carrier family 14 member 1 (Kidd blood group))
- TAF6 (TATA-box binding protein associated factor 6)
- IL3 (interleukin 3)
- KPNA2 (karyopherin subunit alpha 2)
- ZNRD2 (zinc ribbon domain containing 2)
- HCFC2 (host cell factor C2)
- CTNNAL1 (catenin alpha like 1)
- HSPA5 (heat shock protein family A (Hsp70) member 5)
- BAZ1A (bromodomain adjacent to zinc finger domain 1A)
- PDCD4 (programmed cell death 4)
- TUBA3E (tubulin alpha 3e)
- ACTG2 (actin gamma 2, smooth muscle)
- AGAP3 (ArfGAP with GTPase domain, ankyrin repeat and PH domain 3)
- TUBB2A (tubulin beta 2A class IIa)
- H2BC10 (H2B clustered histone 10)
